# negative regulation of receptor signaling pathway via STAT

Organism: Canis lupus familiaris
Source: Gene Ontology annotations
Aspect: biological process
Evidence codes: IEA electronic annotation

Any process that stops, prevents or reduces the frequency, rate or extent of receptor signaling via STAT.

Genes annotated directly (1):
- SH2B3 (SH2B adaptor protein 3): involved in, IEA

Further genes annotated to more specific terms (10):
- A0A8I3NLZ1
- BCL3 (BCL3 transcription coactivator)
- CISH (cytokine inducible SH2 containing protein)
- HGS (hepatocyte growth factor-regulated tyrosine kinase substrate)
- NF2 (NF2, moesin-ezrin-radixin like (MERLIN) tumor suppressor)
- PIAS2 (protein inhibitor of activated STAT 2)
- PTPN2 (protein tyrosine phosphatase non-receptor type 2)
- PTPRC (protein tyrosine phosphatase receptor type C)
- SOCS2 (suppressor of cytokine signaling 2)
- SOCS3 (suppressor of cytokine signaling 3)

Identifier: GO:1904893
Synonyms: down regulation of kinase activated-STAT cascade; down regulation of kinase-STAT cascade; down regulation of STAT cascade; down regulation of STAT signalling pathway; down-regulation of kinase activated-STAT cascade; down-regulation of kinase-STAT cascade
Parent terms: is a negative regulation of signal transduction; is a regulation of receptor signaling pathway via STAT
Regulates: negatively regulates cell surface receptor signaling pathway via STAT
Child terms with annotated genes: negative regulation of receptor signaling pathway via JAK-STAT (11)
